Organism: Homo sapiens
Source: Probes & Drugs

Targets (31):
- RPS6KA1 (ribosomal protein S6 kinase A1): biochemical pActivity 6.47
- AKT3 (AKT serine/threonine kinase 3): inhibitor, modulator; biochemical pActivity 8.82
- AKT1 (AKT serine/threonine kinase 1): inhibitor; drug target
- MELK (maternal embryonic leucine zipper kinase): biochemical pActivity 6.62
- CDK16 (cyclin dependent kinase 16): biochemical pActivity 7.44
- ROCK1 (Rho associated coiled-coil containing protein kinase 1): biochemical pActivity 6.42
- LATS1 (large tumor suppressor kinase 1): biochemical pActivity 5.45
- PRKCZ (protein kinase C zeta): biochemical pActivity 6.12
- PRKD2 (protein kinase D2): biochemical pActivity 5.92
- PRKCA (protein kinase C alpha): biochemical pActivity 5.78
- RPS6KB1 (ribosomal protein S6 kinase B1): biochemical pActivity 7.22
- AKT2 (AKT serine/threonine kinase 2): inhibitor; biochemical pActivity 8.85; cellular pActivity 7.8
- DYRK1A (dual specificity tyrosine phosphorylation regulated kinase 1A): biochemical pActivity 6.62
- PRKCG (protein kinase C gamma): biochemical pActivity 6.12
- PRKCD (protein kinase C delta): biochemical pActivity 6.12
- MARK3 (microtubule affinity regulating kinase 3): biochemical pActivity 5.68
- PRKCB (protein kinase C beta): biochemical pActivity 5.93
- PKN1 (protein kinase N1): biochemical pActivity 7.12
- PRKD3 (protein kinase D3): biochemical pActivity 5.58
- CSNK1A1 (casein kinase 1 alpha 1): biochemical pActivity 5.77
- CDK7 (cyclin dependent kinase 7): biochemical pActivity 5.95
- ROCK2 (Rho associated coiled-coil containing protein kinase 2): biochemical pActivity 5.64
- PRKCQ (protein kinase C theta): biochemical pActivity 6.12
- PRKACA (protein kinase cAMP-activated catalytic subunit alpha): biochemical pActivity 8.0
- PRKCH (protein kinase C eta): biochemical pActivity 6.12
- PRKCI (protein kinase C iota): biochemical pActivity 5.91
- SGK1 (serum/glucocorticoid regulated kinase 1): biochemical pActivity 6.68
- PRKCE (protein kinase C epsilon): biochemical pActivity 6.12
- MARK2 (microtubule affinity regulating kinase 2): biochemical pActivity 5.68
- PRKACB (protein kinase cAMP-activated catalytic subunit beta): biochemical pActivity 7.31
- PRKD1 (protein kinase D1): biochemical pActivity 6.12

Compound: UPROSERTIB
